Gene list: T Cell Soft Tissue Human
Species: Homo sapiens
Database: Enrichr library CellMarker 2024
Set type: marker genes of a cell type
Resource: http://bio-bigdata.hrbmu.edu.cn/CellMarker/

Genes (13):
- CD3D (CD3 delta subunit of T-cell receptor complex)
- CD3G (CD3 gamma subunit of T-cell receptor complex)
- CD5 (CD5 molecule)
- CD6 (CD6 molecule)
- CTLA4 (cytotoxic T-lymphocyte associated protein 4)
- FLT3LG (fms related receptor tyrosine kinase 3 ligand)
- ICOS (inducible T cell costimulator)
- PBX4 (PBX homeobox 4)
- SIRPG (signal regulatory protein gamma)
- THEMIS (thymocyte selection associated)
- TIRAP (TIR domain containing adaptor protein)
- TNFRSF25 (TNF receptor superfamily member 25)
- TRAT1 (T cell receptor associated transmembrane adaptor 1)
